Ganglioside GD3 (d18:1/18:1(11Z))
Homo sapiens, Harmonizome dataset HMDB Metabolites of Enzymes

Link: http://www.hmdb.ca/metabolites/HMDB11872
Set type: metabolite
Association: protein-metabolite associations by manual literature curation
Measurement: association by literature curation

Genes (39):
- B3GALT5 (beta-1,3-galactosyltransferase 5)
- B3GNT5 (UDP-GlcNAc:betaGal beta-1,3-N-acetylglucosaminyltransferase 5)
- CD1A (CD1a molecule)
- CD1B (CD1b molecule)
- CD1C (CD1c molecule)
- CD1D (CD1d molecule)
- CD1E (CD1e molecule)
- CPTP (ceramide-1-phosphate transfer protein)
- GBA2 (glucosylceramidase beta 2)
- GBGT1 (globoside alpha-1,3-N-acetylgalactosaminyltransferase 1 (FORS blood group))
- GLTP (glycolipid transfer protein)
- GLTPD2 (glycolipid transfer protein domain containing 2)
- GM2A (ganglioside GM2 activator)
- GPAA1 (glycosylphosphatidylinositol anchor attachment 1)
- LBP (lipopolysaccharide binding protein)
- NPC2 (NPC intracellular cholesterol transporter 2)
- PIGA (phosphatidylinositol glycan anchor biosynthesis class A)
- PIGB (phosphatidylinositol glycan anchor biosynthesis class B)
- PIGC (phosphatidylinositol glycan anchor biosynthesis class C)
- PIGF (phosphatidylinositol glycan anchor biosynthesis class F)
- PIGG (phosphatidylinositol glycan anchor biosynthesis class G (EMM blood group))
- PIGH (phosphatidylinositol glycan anchor biosynthesis class H)
- PIGK (phosphatidylinositol glycan anchor biosynthesis class K)
- PIGL (phosphatidylinositol glycan anchor biosynthesis class L)
- PIGM (phosphatidylinositol glycan anchor biosynthesis class M)
- PIGN (phosphatidylinositol glycan anchor biosynthesis class N)
- PIGO (phosphatidylinositol glycan anchor biosynthesis class O)
- PIGP (phosphatidylinositol glycan anchor biosynthesis class P)
- PIGQ (phosphatidylinositol glycan anchor biosynthesis class Q)
- PIGS (phosphatidylinositol glycan anchor biosynthesis class S)
- PIGT (phosphatidylinositol glycan anchor biosynthesis class T)
- PIGU (phosphatidylinositol glycan anchor biosynthesis class U)
- PIGV (phosphatidylinositol glycan anchor biosynthesis class V)
- PIGW (phosphatidylinositol glycan anchor biosynthesis class W)
- PIGX (phosphatidylinositol glycan anchor biosynthesis class X)
- PIGY (phosphatidylinositol glycan anchor biosynthesis class Y)
- PIGZ (phosphatidylinositol glycan anchor biosynthesis class Z (Gwada blood group))
- PLEKHA8 (pleckstrin homology domain containing A8)
- PLEKHA8P1 (pleckstrin homology domain containing A8 pseudogene 1)
